# Paget disease of bone 5

Organism: Homo sapiens
Source: Rat Genome Database disease ontology annotations
Evidence codes: IAGP association of genotype and phenotype

A Paget's disease of bone that is characterized by short stature, progressive long bone deformities, fractures, vertebral collapse, skull enlargement, and hyperostosis with progressive deafness and that has material basis in osteoprotegerin deficiency caused by homozygous or compound heterozygous mutation in the TNFRSF11B gene on chromosome 8q24.

Genes annotated directly (1):
- TNFRSF11B (TNF receptor superfamily member 11b): IAGP from ClinVar; IAGP from OMIM; IAGP from ClinVar PMID:14672344; 3 more

Identifier: DOID:0081368
Synonyms: chronic congenital idiopathic hyperphosphatasemia; familial idiopathic hyperphosphatasemia; familial idiopathic hyperphosphatasia; familial osteoectasia; hereditary hyperphosphatasia; hyperostosis corticalis deformans juvenilis
Parent terms: is a autosomal recessive disease; is a Paget disease of bone
